Organism: Sus scrofa
Source: Gene Ontology annotations
Aspect: molecular function
Evidence codes: IEA electronic annotation

Genes annotated directly (1):
- LHCGR: enables, IEA

GO term: choriogonadotropin hormone binding
Binding to choriogonadotropin hormone, a heterodimer, with an alpha subunit identical to that of luteinizing hormone (LH), follicle-stimulating hormone (FSH) and thyroid-stimulating hormone (TSH), and a unique beta subunit.
Identifier: GO:0038106
Synonyms: chorionic gonadotrophin binding; chorionic gonadotropin binding
Parent terms: is a hormone binding
